GO term: catecholamine catabolic process
Species: Macaca mulatta
Database: Gene Ontology annotations
Description: The chemical reactions and pathways resulting in the breakdown of any of a group of physiologically important biogenic amines that possess a catechol (3,4-dihydroxyphenyl) nucleus and are derivatives of 3,4-dihydroxyphenylethylamine.
Identifier: GO:0042424
Synonyms: catecholamine breakdown; catecholamine catabolism; catecholamine degradation
Parent terms: is a catecholamine metabolic process; is a catechol-containing compound catabolic process; is a biogenic amine catabolic process
Child terms with annotated genes: dopamine catabolic process (5)
Aspect: biological process
Evidence codes: IBA biological aspect of ancestor; IEA electronic annotation; ISS sequence or structural similarity

Genes annotated directly (2):
- COMT (catechol-O-methyltransferase): involved in, IBA; IEA
- LRTOMT (leucine rich transmembrane and O-methyltransferase domain containing): involved in, IBA; ISS

Further genes annotated to more specific terms (3):
- DBH (dopamine beta-hydroxylase)
- MAOA (monoamine oxidase A)
- MAOB (monoamine oxidase B)
